Organism: Homo sapiens
Source: Enrichr library Rummagene signatures
Set type: gene sets mined from supplementary tables of open-access papers
Resource: https://rummagene.com/

Labelled down (247):
WNT9A, PSG9, NCOA4, AKR1B15, FBXW10B, KRT222, CT47A8, HLA-DRB5, TUBA3D, PCDHGA2, HHIPL2, WASHC2A, ZNF722, SELENOS, CT47A4, KRTAP10-4, VSIG10, TNS2, TRIM15, EGF, OR14A16, PTPRS, ABCB4, MINDY1, NRXN2,
CT47A11, CT47A9, CRB3, ABCB1, MRPL50, DNMT3A, CARNMT1, WSCD2, FAM8A1, CT47A1, KIF21A, KRTAP10-9, MEF2A, EYA1, KLRC2, MIA2, LGALS4, SSX2B, ZNG1A, SHTN1, DENND5B, MUC15, YOD1, BCLAF1, RFK,
CT47A3, KRTAP10-1, TBL1XR1, TMEM92, ZNF486, SRGAP3, NTS, YJEFN3, NAA15, SCYL2, CT47A2, KRT8, DKK4, KRTAP10-12, SSX7, CEBPZ, TAF6, SSX4, LYSMD1, NPFFR2, TRIM31, SSX6P, CAMK2B, CT47A6, DHFR,
KLF5, AKAP11, TRH, STOX1, IFRD1, CTAGE6, ZBTB33, GDF15, AKR1B10, ABCF1, SIGLEC14, TMTC3, CTAGE4, STXBP5, CPA6, CT47A7, AKT1S1, CTAGE1, ZNF569, ATP5MC1, FBXW10, PSG8, RAD54B, OR6K2, SOCS6,
CTAGE9, USH1C, APOA4, KTN1, NOL6, DHFR2, SIGLEC5, SMAD5, BIRC5, MBD4, PSG3, SMN1, SIRPB1, SIRPG, GTF2A1, NME1, OR5AP2, ACBD5, PRDM7, RBIS, ITGA7, PSG1, RHOU, GNG4, CATSPERD,
SSX2, LGALS3BP, KRTAP10-2, DDX52, TUBA3C, WASHC2C, BEST2, SSX9P, TOX3, OR52M1, UAP1, CCDC181, PYGL, ZNG1B, PSG7, PSG6, SGK1, ENPP7, CPT1A, OR14L1, SSX3, CTAGE8, BPIFA3, GRIA4, SSPN,
MMP17, C1D, CDH23, CHFR, HLA-DRB4, RNF128, SH3RF1, CTAGE15, MRPL43, BROX, SSX1, ERICH5, SPATA24, CDCP1, CIZ1, PEX19, SENP3, GLI1, KRTAP10-10, CSTL1, CT47B1, ZNG1F, EME1, INTS14, CT47A12,
REP15, ZNF679, COL11A2, DGKH, KLRC4, KRTAP10-5, CYP19A1, INTS6, SIRAL2, SLTM, CT47A5, CT47A10, SSX4B, INTS8, FAHD1, ZNF735, SSX8P, SMN2, OR13J1, RDM1, USP12, INSYN2A, ACSF3, PEBP4, RBM33,
EEF1D, KRTAP10-3, RAD54L, LEMD2, CT47C1, CEACAM7, BMP2, KRTAP10-11, CCDC68, MPZL2, LDLRAD1, SLC7A6, HLA-DRB3, ZNG1E, DTNA, FAAH, KRTAP19-1, TCOF1, CINP, KRTAP10-8, ELOVL2, HLA-DRB1, TAF4, TMEM95, MEPE,
ZNF506, PALS1, ZNF438, KRTAP10-6, PPIP5K1, MS4A7, TTR, ID1, ZNG1C, LRCH1, BIN1, PSG4, CEACAM5, CEACAM1, DCUN1D1, CEACAM6, WHRN, EYA4, SPACDR, WDHD1, SSX5, PRDM9

Set: PMC5596937-12885 2017 3628 MOESM1 ESM.xls-Cancer Vs Normal down-Unnamed 22
Study: PMC5596937
